# heart development

Organism: Xenopus tropicalis
Source: Gene Ontology annotations
Aspect: biological process
Evidence codes: IBA biological aspect of ancestor; IEA electronic annotation; IMP mutant phenotype; ISS sequence or structural similarity

The process whose specific outcome is the progression of the heart over time, from its formation to the mature structure. The heart is a hollow, muscular organ, which, by contracting rhythmically, keeps up the circulation of the blood.

Genes annotated directly (4):
- dnal4 (dynein axonemal light chain 4): acts upstream of or within, IMP PMID:17112317
- gja1 (gap junction protein alpha 1): acts upstream of or within, IEA | involved in, IBA
- magoh (mago homolog, exon junction complex subunit): acts upstream of or within, IMP PMID:14745953
- mink1 (misshapen-like kinase 1): acts upstream of or within, IMP (part of Spemann organizer formation; part of determination of heart left/right asymmetry) PMID:36572140

Genes annotated directly: acts upstream of or within, IEA (11):
- htr2b (5-hydroxytryptamine (serotonin) receptor 2B, G protein-coupled)
- kat2b (K(lysine) acetyltransferase 2B)
- dzip1l (DAZ interacting zinc finger protein 1-like)
- sall1 (spalt-like transcription factor 1)
- hspb7 (heat shock protein family B (small) member 7)
- ift122 (intraflagellar transport 122)
- tbx20 (T-box 20)
- cftr (cystic fibrosis transmembrane conductance regulator)
- nipbl (NIPBL, cohesin loading factor)
- daw1 (dynein assembly factor with WDR repeat domains 1)
- apela (apelin receptor early endogenous ligand)

Genes annotated directly: acts upstream of or within, ISS (9):
sox18, hhex, aplnr, cited2, cer1, nodal1, sox7, flrt3, popdc1

Genes annotated directly: involved in, IBA (45):
tgfbr2, pdlim5, smyd2, gja5, bmp7, tgfbr2l, sox17a, cacybp, tab2, tgfb2, kdm6b, myl2, mef2d, sox9, dnaaf4, zfpm1, zfpm2, smyd4, tgfbr1, popdc2, bmp6, mef2a, smyd1, pdlim3, pkp2,
ccm2, hand1, mef2c, pdlim4, bmp7.2, ldb3, popdc3, tgfb1, bmp5, adap2, pdlim1, acvr1, nek8, acvrl1, heg1, zdhhc16, fn1, hand2, smyd3, kdm6a

Further genes annotated to more specific terms (53):
- speg (striated muscle enriched protein kinase)
- bmp4 (bone morphogenetic protein 4)
- LOC108648942
- dand5 (DAN domain family member 5, BMP antagonist)
- LOC105948415 (muscle M-line assembly protein unc-89)
- ccm2l (CCM2 like scaffold protein)
- nrg1 (neuregulin 1)
- fat4 (FAT atypical cadherin 4)
- nebl (nebulette)
- LOC101731483
- sgcg (sarcoglycan gamma)
- notch1 (notch 1 receptor)
- alpk3 (alpha kinase 3)
- ctnnd1 (catenin delta 1)
- ttn (titin)
- LOC100485637 (myosin-7)
- galnt11 (polypeptide N-acetylgalactosaminyltransferase 11)
- notch3 (notch 3)
- mybph (myosin binding protein H)
- wnt11 (Wnt family member 11)
- mylk2 (myosin light chain kinase 2)
- nrap (nebulin related anchoring protein)
- tbx5 (T-box 5)
- bmp2 (bone morphogenetic protein 2)
- obscn (obscurin, cytoskeletal calmodulin and titin-interacting RhoGEF)
- tcap (titin-cap)
- dipk2a (divergent protein kinase domain 2A)
- dchs2 (dachsous cadherin-related 2)
- mespb (mesoderm posterior homolog B)
- mespa (mesoderm posterior homolog A)
- hmcn1 (hemicentin 1)
- prmt1 (protein arginine methyltransferase 1)
- mesp2 (mesoderm posterior bHLH transcription factor 2)
- fhod3 (formin-like 3)
- srf (serum response factor)
- tbxt.2 (T-box transcription factor T gene 2)
- mybpc3 (myosin binding protein C3)
- setdb2 (SET domain bifurcated 2)
- ccdc40 (coiled-coil domain 40 molecular ruler complex subunit)
- sgcz (sarcoglycan zeta)
- myl7 (myosin light chain 7)
- myocd (myocardin)
- tbxt (T-box transcription factor T)
- dchs1 (dachsous cadherin-related 1)
- tmem65 (transmembrane protein 65)
- sgcd (sarcoglycan delta)
- cemip2 (cell migration inducing hyaluronidase 2)
- bcor (BCL6 corepressor)
- olfm1 (olfactomedin 1)
- chd7 (chromodomain helicase DNA binding protein 7)
- mylk3 (myosin light chain kinase 3)
- gata5 (GATA binding protein 5)
- foxn4 (forkhead box N4)

Identifier: GO:0007507
Parent terms: is a animal organ development; part of circulatory system development
Child terms with annotated genes: heart morphogenesis (33); heart valve development (3); cardiac chamber development (3); adult heart development (2); embryonic heart tube development (7); cardiocyte differentiation (14); atrioventricular canal development (1); cardiac muscle tissue development (24); pericardium development (1); heart growth (1); cell migration involved in heart development (2); coronary vasculature development (1); cell surface receptor signaling pathway involved in heart development (2); determination of heart left/right asymmetry (10)
